# LINC01935

Organism: Homo sapiens
Source: Enrichr library lncHUB lncRNA Co-Expression
Set type: genes whose expression correlates most with the named gene across public RNA-seq samples
Resource: https://amp.pharm.mssm.edu/lnchub/

Genes (100):
- ABHD12B (abhydrolase domain containing 12B)
- ADAM18 (ADAM metallopeptidase domain 18)
- ADAM32 (ADAM metallopeptidase domain 32)
- ALMS1 (ALMS1 centrosome and basal body associated protein)
- AMBN (ameloblastin)
- ANAPC1 (anaphase promoting complex subunit 1)
- ARID1B (AT-rich interaction domain 1B)
- ATAD5 (ATPase family AAA domain containing 5)
- BCORL1 (BCL6 corepressor like 1)
- C6orf163 (chromosome 6 open reading frame 163)
- CASP2 (caspase 2)
- CCDC138 (coiled-coil domain containing 138)
- CCDC144A (coiled-coil domain containing 144A)
- CCNJ (cyclin J)
- CD96 (CD96 molecule)
- CDIN1 (CDAN1 interacting nuclease 1)
- CDK8 (cyclin dependent kinase 8)
- CEP112 (centrosomal protein 112)
- CNTRL (centriolin)
- CPAP (centrosome assembly and centriole elongation protein)
- DAZ1 (deleted in azoospermia 1)
- DAZ2 (deleted in azoospermia 2)
- DAZ4 (deleted in azoospermia 4)
- DDHD2 (DDHD domain containing 2)
- DESI2 (desumoylating isopeptidase 2)
- DIAPH3 (diaphanous related formin 3)
- DLX2 (distal-less homeobox 2)
- EBLN2 (endogenous Bornavirus like nucleoprotein 2)
- EXOC1L (exocyst complex component 1 like)
- FANCB (FA complementation group B)
- FGF20 (fibroblast growth factor 20)
- GDNF (glial cell derived neurotrophic factor)
- GINS4 (GINS complex subunit 4)
- GSG1 (germ cell associated 1)
- HDAC9 (histone deacetylase 9)
- HEATR1 (HEAT repeat containing 1)
- HSF2 (heat shock transcription factor 2)
- LHX8 (LIM homeobox 8)
- LMNTD1 (lamin tail domain containing 1)
- MIS18BP1 (MIS18 binding protein 1)
- MLLT10 (MLLT10 histone lysine methyltransferase DOT1L cofactor)
- MRE11 (MRE11 double strand break repair nuclease)
- MYLIP (myosin regulatory light chain interacting protein)
- N4BP2L2 (NEDD4 binding protein 2 like 2)
- NONO (non-POU domain containing octamer binding)
- NOX3 (NADPH oxidase 3)
- NSD3 (nuclear receptor binding SET domain protein 3)
- NSUN3 (NOP2/Sun RNA methyltransferase 3)
- OBI1 (ORC ubiquitin ligase 1)
- OR13C3 (olfactory receptor family 13 subfamily C member 3)
- OR13C4 (olfactory receptor family 13 subfamily C member 4)
- OR13C9 (olfactory receptor family 13 subfamily C member 9)
- OR13D1 (olfactory receptor family 13 subfamily D member 1)
- OR13F1 (olfactory receptor family 13 subfamily F member 1)
- OR8I2 (olfactory receptor family 8 subfamily I member 2)
- PAX2 (paired box 2)
- PHF6 (PHD finger protein 6)
- POLR1A (RNA polymerase I subunit A)
- QTRT2 (queuine tRNA-ribosyltransferase accessory subunit 2)
- RBM26 (RNA binding motif protein 26)
- RBM28 (RNA binding motif protein 28)
- RBMX (RNA binding motif protein X-linked)
- RFX7 (regulatory factor X7)
- RPS16 (ribosomal protein S16)
- RSPO2 (R-spondin 2)
- SKP2 (S-phase kinase associated protein 2)
- SMARCC1 (SWI/SNF related BAF chromatin remodeling complex subunit C1)
- SNRNP48 (small nuclear ribonucleoprotein U11/U12 subunit 48)
- SPDYE1 (speedy/RINGO cell cycle regulator family member E1)
- SPDYE5 (speedy/RINGO cell cycle regulator family member E5)
- SPRTN (SprT-like N-terminal domain)
- SUV39H2 (SUV39H2 histone lysine methyltransferase)
- TAF1A (TATA-box binding protein associated factor, RNA polymerase I subunit A)
- TAS2R13 (taste 2 receptor member 13)
- TAS2R38 (taste 2 receptor member 38)
- TCERG1 (transcription elongation regulator 1)
- TEX10 (testis expressed 10)
- TOPBP1 (DNA topoisomerase II binding protein 1)
- TPP2 (tripeptidyl peptidase 2)
- TUT4 (terminal uridylyl transferase 4)
- UBE3D (ubiquitin protein ligase E3D)
- WDR5B (WD repeat domain 5B)
- WNT16 (Wnt family member 16)
- XPO1 (exportin 1)
- XRCC2 (X-ray repair cross complementing 2)
- ZC3H8 (zinc finger CCCH-type containing 8)
- ZMYM2 (zinc finger MYM-type containing 2)
- ZMYM4 (zinc finger MYM-type containing 4)
- ZNF124 (zinc finger protein 124)
- ZNF207 (zinc finger protein 207)
- ZNF280C (zinc finger protein 280C)
- ZNF345 (zinc finger protein 345)
- ZNF585A (zinc finger protein 585A)
- ZNF66 (zinc finger protein 66)
- ZNF724 (zinc finger protein 724)
- ZNF730 (zinc finger protein 730)
- ZNF850 (zinc finger protein 850)
- ZNF852 (zinc finger protein 852)
- ZPLD1 (zona pellucida like domain containing 1)
- ZRANB3 (zinc finger RANBP2-type containing 3)
